seminiferous tubule development
Homo sapiens, Harmonizome dataset GO Biological Process Annotations 2015

The reproductive developmental process whose specific outcome is the progression of the seminiferous tubule over time, from its formation to the mature structure. Seminiferous tubules are ducts located in the testicles, and are the specific location of meiosis, and the subsequent creation of gametes, namely spermatozoa. (Gene Ontology, GO_0072520)

Link: http://amigo.geneontology.org/amigo/term/GO:0072520
Set type: biological process

Genes (8):
- WDR48 (WD repeat domain 48)
- REC8 (REC8 meiotic cohesin complex component)
- GATA4 (GATA binding protein 4)
- RNASE10 (ribonuclease A family member 10 (inactive))
- ATRX (ATRX chromatin remodeler)
- TBC1D20 (TBC1 domain family member 20)
- RAD21L1 (RAD21 cohesin complex component like 1)
- ING2 (inhibitor of growth family member 2)
